# nucleoporin

Organism: Homo sapiens
Source: Harmonizome dataset GeneRIF Biological Term Annotations
Set type: biological term
Association: gene-biological term associations from literature-supported statements describing functions of genes
Measurement: association by literature curation

Genes (27):
GLE1, HHEX, HOXA10, HOXA9, HOXB3, HOXB4, KPNA1, KPNB1, MEIS1, NUP107, NUP133, NUP153, NUP160, NUP214, NUP42, NUP50, NUP58, NUP62, NUP88, NUP98, POM121, RAE1, RANBP2, RANGAP1, SENP2,
SUMO1, XPO1
